Curated Gene Ontology annotations of one organism
Evidence codes: ISS sequence or structural similarity

glycerol kinase activity (molecular function, GO:0004370)
- glpK (Glycerol kinase): enables, ISS

glycerol metabolic process (biological process, GO:0006071)
- glpK: involved in, ISS

Organism: Streptococcus pneumoniae Taiwan19F-14
